Organism: Macaca mulatta
Source: Gene Ontology annotations
Aspect: biological process
Evidence codes: IEA electronic annotation

Genes annotated directly (3):
- MUL1 (mitochondrial E3 ubiquitin protein ligase 1): involved in, IEA
- NT5C2 (5'-nucleotidase, cytosolic II): involved in, IEA
- TARBP2 (TARBP2 subunit of RISC loading complex): involved in, IEA

GO term: negative regulation of defense response to virus by host
Any host process that results in the inhibition of antiviral immune response mechanisms, thereby facilitating viral replication. The host is defined as the larger of the organisms involved in a symbiotic interaction.
Identifier: GO:0050689
Synonyms: down regulation of antiviral response by host; down-regulation of antiviral response by host; downregulation of antiviral response by host; negative regulation by host of antiviral response; negative regulation of antiviral response by host
Parent terms: is a negative regulation of defense response to virus; is a regulation of defense response to virus by host
